# ARL6IP5

Organism: Homo sapiens
Source: miEAA, NPInter mature

microRNAs (81):
- hsa-miR-1323
- hsa-miR-3156-5p
- hsa-miR-32-3p
- hsa-miR-1284
- hsa-miR-556-3p
- hsa-miR-146a-3p
- hsa-miR-892b
- hsa-miR-103a-2-5p
- hsa-miR-187-3p
- hsa-miR-145-3p
- hsa-miR-508-3p
- hsa-miR-494-3p
- hsa-miR-129-2-3p
- hsa-miR-1252-5p
- hsa-miR-654-3p
- hsa-miR-520g-3p
- hsa-miR-624-3p
- hsa-miR-1299
- hsa-miR-942-5p
- hsa-miR-555
- hsa-miR-513a-3p
- hsa-miR-548c-3p
- hsa-miR-5195-3p
- hsa-miR-181c-3p
- hsa-miR-20a-3p
- hsa-miR-3160-3p
- hsa-miR-299-3p
- hsa-miR-105-3p
- hsa-miR-548f-3p
- hsa-miR-4262
- hsa-miR-1278
- hsa-miR-520h
- hsa-miR-451a
- hsa-miR-33a-3p
- hsa-miR-548x-3p
- hsa-miR-548d-3p
- hsa-miR-17-3p
- hsa-miR-3163
- hsa-miR-10b-3p
- hsa-miR-767-3p
- hsa-miR-335-3p
- hsa-miR-4251
- hsa-miR-200a-3p
- hsa-miR-500a-3p
- hsa-miR-622
- hsa-miR-512-3p
- hsa-miR-552-3p
- hsa-miR-144-3p
- hsa-miR-31-5p
- hsa-miR-3123
- hsa-miR-589-3p
- hsa-miR-759
- hsa-miR-199b-3p
- hsa-miR-181b-5p
- hsa-miR-876-3p
- hsa-miR-548e-3p
- hsa-miR-664a-3p
- hsa-miR-181a-3p
- hsa-miR-1293
- hsa-miR-1248
- hsa-miR-1237-3p
- hsa-miR-3188
- hsa-miR-16-1-3p
- hsa-miR-1322
- hsa-miR-633
- hsa-miR-93-3p
- hsa-miR-1264
- hsa-miR-548v
- hsa-miR-548o-3p
- hsa-miR-155-3p
- hsa-miR-92a-2-5p
- hsa-miR-888-3p
- hsa-miR-1301-3p
- hsa-miR-489-3p
- hsa-miR-138-1-3p
- hsa-miR-607
- hsa-miR-580-3p
- hsa-miR-591
- hsa-miR-4311
- hsa-miR-181d-5p
- hsa-miR-548a-3p
